Gene list: colon cancer
Species: Homo sapiens
Database: Enrichr library OMIM Expanded
Set type: genes associated with a disease
Resource: http://www.omim.org/downloads

Genes (84):
PPARA OPRD1 CTNNB1 PIK3R1 PTPN13 ADCY5 BUB1 GNAI2 IQGAP1 FUS NR2F1 PRKACA AHR PTPRJ GNAS RGS18 LHCGR SLC26A3 TSHR ARNT PTPN12 HNF1B CDK1 THRA PPP2CA
CAV1 HNF4A CCND1 SRC CXCR2 DRD2 CREBBP ARHGEF4 PTPRK AKAP13 NFKB1 KPNA2 AXIN2 CDX2 CSNK2A2 EGFR GIPC1 CRHR1 TSHB HDAC2 CTBP1 GTF2B GNAQ MLH3 DRD1
ADCY2 POU2F1 VIPR1 CREB1 MEN1 AIP PTPRU HMGA2 ADRB2 ADORA2A HNF1A PLAG1 SMAD1 HSP90AA1 ADCY1 NCOR2 STAT3 CGA PTGIR IGF1R CEBPA FOS CSNK2A1 NHERF1 CAV3
JAK2 PTK2 BCL10 LHB APC EP300 JAK1 TFAP2A RELA
